# Elevated erythrocyte sedimentation rate

Organism: Homo sapiens
Source: Human Phenotype Ontology gene annotations

An increased erythrocyte sedimentation rate (ESR). The ESR is a test that measures the distance that erythrocytes have fallen after one hour in a vertical column of anticoagulated blood under the influence of gravity. The ESR is a nonspecific finding. An elevation may indicate inflammation or may be caused by any condition that elevates fibrinogen.

Genes with this phenotype in their diseases (80):
- CTLA4 (cytotoxic T-lymphocyte associated protein 4): Granulomatosis with polyangiitis (ORPHA:900, frequent)
- HLA-DRB1 (major histocompatibility complex, class II, DR beta 1): Giant cell arteritis (ORPHA:397, frequent); Systemic-onset juvenile idiopathic arthritis (ORPHA:85414, very frequent); sarcoidosis (OMIM:181000)
- IL36RN (interleukin 36 receptor antagonist): Generalized pustular psoriasis (ORPHA:247353, obligate)
- IL2RA (interleukin 2 receptor subunit alpha): Oligoarticular juvenile idiopathic arthritis (ORPHA:85410, frequent); Rheumatoid factor-negative polyarticular juvenile idiopathic arthritis (ORPHA:85408, frequent)
- TLR4 (toll like receptor 4): Behçet disease (ORPHA:117, frequent)
- IL1RN (interleukin 1 receptor antagonist): sterile multifocal osteomyelitis with periostitis and pustulosis (OMIM:612852, 3/3)
- POMP (proteasome maturation protein): proteasome-associated autoinflammatory syndrome 2 (OMIM:618048, 1/1)
- MEFV (MEFV innate immunity regulator, pyrin): autosomal recessive familial Mediterranean fever (OMIM:249100); Sweet syndrome (ORPHA:3243, frequent); Sweet syndrome (OMIM:608068, 1/3); 2 more
- NOD2 (nucleotide binding oligomerization domain containing 2): YAO SYNDROME (OMIM:617321, 14/48)
- MAN2B2 (mannosidase alpha class 2B member 2): Congenital disorder of glycosylation, type 1EE (OMIM:621140, 1/1)
- TGFB1 (transforming growth factor beta 1): Camurati-Engelmann disease (ORPHA:1328, occasional)
- ZNFX1 (zinc finger NFX1-type containing 1): immunodeficiency 91 and hyperinflammation (OMIM:619644, 1/4)
- SLC29A3 (solute carrier family 29 member 3): H syndrome (OMIM:602782, 3/3)
- LACC1 (laccase domain multifunctional purine nucleosidase 1): Systemic-onset juvenile idiopathic arthritis (ORPHA:85414, very frequent)
- C4A (complement C4A (Chido/Rodgers blood group)): Behçet disease (ORPHA:117, frequent)
- ELF4 (E74 like ETS transcription factor 4): autoinflammatory syndrome, familial, X-linked, Behcet-like 2 (OMIM:301074, 2/3)
- ADA2 (adenosine deaminase 2): deficiency of adenosine deaminase 2 (OMIM:615688, 1/1)
- PLD4 (phospholipase D family member 4): Systemic Lupus Erythematosus 18 (OMIM:621369, 1/1)
- IL1R1 (interleukin 1 receptor type 1): chronic recurrent multifocal osteomyelitis 3 (OMIM:259680, 5/6)
- FLT3LG (fms related receptor tyrosine kinase 3 ligand): immunodeficiency 125 (OMIM:620926, 2/2)
- PLCG1 (phospholipase C gamma 1): immune dysregulation, autoimmunity, and autoinflammation (OMIM:620514, 1/1)
- UBA1 (ubiquitin like modifier activating enzyme 1): VEXAS syndrome (OMIM:301054)
- IL12B (interleukin 12B): Takayasu arteritis (ORPHA:3287, frequent)
- PTPN6 (protein tyrosine phosphatase non-receptor type 6): Sweet syndrome (ORPHA:3243, frequent)
- SPP1 (secreted phosphoprotein 1): Pediatric systemic lupus erythematosus (ORPHA:93552, very frequent)
- IL2RB (interleukin 2 receptor subunit beta): Oligoarticular juvenile idiopathic arthritis (ORPHA:85410, frequent); Rheumatoid factor-negative polyarticular juvenile idiopathic arthritis (ORPHA:85408, frequent)
- PSMB4 (proteasome 20S subunit beta 4): proteasome-associated autoinflammatory syndrome 3 (OMIM:617591)
- CCR1 (C-C motif chemokine receptor 1): Behçet disease (ORPHA:117, frequent)
- IL6 (interleukin 6): Systemic-onset juvenile idiopathic arthritis (ORPHA:85414, very frequent)
- TNFRSF1A (TNF receptor superfamily member 1A): Tumor necrosis factor receptor 1 associated periodic syndrome (ORPHA:32960, very frequent); TNF receptor 1-associated periodic fever syndrome (OMIM:142680)
- PRKCD (protein kinase C delta): autoimmune lymphoproliferative syndrome, type III caused by mutation in PRKCD (OMIM:615559, 1/1)
- PTPN2 (protein tyrosine phosphatase non-receptor type 2): Oligoarticular juvenile idiopathic arthritis (ORPHA:85410, frequent); Rheumatoid factor-negative polyarticular juvenile idiopathic arthritis (ORPHA:85408, frequent)
- NFKBIL1 (NFKB inhibitor like 1): rheumatoid arthritis (OMIM:180300)
- ITK (IL2 inducible T cell kinase): lymphoproliferative syndrome 1 (OMIM:613011)
- PRTN3 (proteinase 3): Granulomatosis with polyangiitis (ORPHA:900, frequent)
- STAT4 (signal transducer and activator of transcription 4): Oligoarticular juvenile idiopathic arthritis (ORPHA:85410, frequent); Pediatric systemic lupus erythematosus (ORPHA:93552, very frequent); Rheumatoid factor-negative polyarticular juvenile idiopathic arthritis (ORPHA:85408, frequent); 1 more
- STING1 (stimulator of interferon response cGAMP interactor 1): STING-associated vasculopathy with onset in infancy (OMIM:615934, 9/9)
- FAS (Fas cell surface death receptor): Behçet disease (ORPHA:117, frequent)
- HLA-DPB1 (major histocompatibility complex, class II, DP beta 1): Granulomatosis with polyangiitis (ORPHA:900, frequent)
- NLRP3 (NLR family pyrin domain containing 3): Muckle-Wells syndrome (ORPHA:575, frequent); CINCA syndrome (ORPHA:1451, very frequent); Muckle-Wells syndrome (OMIM:191900, 3/3); 1 more
- P4HA2 (prolyl 4-hydroxylase subunit alpha 2): Giant cell arteritis (ORPHA:397, frequent)
- SLC22A4 (solute carrier family 22 member 4): rheumatoid arthritis (OMIM:180300)
- IRAK1 (interleukin 1 receptor associated kinase 1): Pediatric systemic lupus erythematosus (ORPHA:93552, very frequent)
- TREX1 (three prime repair exonuclease 1): retinal vasculopathy with cerebral leukoencephalopathy and systemic manifestations (OMIM:192315); chilblain lupus 1 (OMIM:610448, 1/2)
- SHARPIN (SHANK associated RH domain interactor): autoinflammation with episodic fever and immune dysregulation (OMIM:620795, 1/1)
- HLA-B (major histocompatibility complex, class I, B): Giant cell arteritis (ORPHA:397, frequent); Reactive arthritis (ORPHA:29207, occasional); Takayasu arteritis (ORPHA:3287, frequent); 1 more
- ARPC1B (actin related protein 2/3 complex subunit 1B): platelet abnormalities with eosinophilia and immune-mediated inflammatory disease (OMIM:617718)
- IL12A-AS1 (IL12A antisense RNA 1): Behçet disease (ORPHA:117, frequent)
- LPIN2 (lipin 2): Majeed syndrome (OMIM:609628, 6/6)
- MVK (mevalonate kinase): hyperimmunoglobulinemia D with periodic fever (OMIM:260920, 10/10); mevalonic aciduria (OMIM:610377, 2/3); Hyperimmunoglobulinemia D with periodic fever (ORPHA:343, very frequent)
- IL37 (interleukin 37): inflammatory bowel disease (infantile ulcerative colitis) 31, autosomal recessive (OMIM:619398, 1/1)
- AP1S3 (adaptor related protein complex 1 subunit sigma 3): Generalized pustular psoriasis (ORPHA:247353, obligate)
- RNF31 (ring finger protein 31): immunodeficiency 115 with autoinflammation (OMIM:620632, 1/1)
- ERAP1 (endoplasmic reticulum aminopeptidase 1): Behçet disease (ORPHA:117, frequent)
- CASP10 (caspase 10): autoimmune lymphoproliferative syndrome type 2A (OMIM:603909, 1/1)
- LYN (LYN proto-oncogene, Src family tyrosine kinase): autoinflammatory disease, systemic, with vasculitis (OMIM:620376, 1/1)
- UBAC2 (UBA domain containing 2): Behçet disease (ORPHA:117, frequent)
- CD244 (CD244 molecule): rheumatoid arthritis (OMIM:180300)
- MLX (MAX dimerization protein MLX): Takayasu arteritis (ORPHA:3287, frequent)
- IL10 (interleukin 10): rheumatoid arthritis (OMIM:180300); Behçet disease (ORPHA:117, frequent)
- NCF4 (neutrophil cytosolic factor 4): granulomatous disease, chronic, autosomal recessive, cytochrome b-positive, type 3 (OMIM:613960, 1/1)
- MYD88 (MYD88 innate immune signal transduction adaptor): Waldenström macroglobulinemia (ORPHA:33226, occasional)
- CIITA (class II major histocompatibility complex transactivator): rheumatoid arthritis (OMIM:180300)
- MIF (macrophage migration inhibitory factor): Systemic-onset juvenile idiopathic arthritis (ORPHA:85414, very frequent)
- TGFB2 (transforming growth factor beta 2): Camurati-Engelmann disease 2 (OMIM:606631)
- HLA-DPA1 (major histocompatibility complex, class II, DP alpha 1): Granulomatosis with polyangiitis (ORPHA:900, frequent)
- KLRC4 (killer cell lectin like receptor C4): Behçet disease (ORPHA:117, frequent)
- IL12A (interleukin 12A): Behçet disease (ORPHA:117, frequent)
- IFNGR1 (interferon gamma receptor 1): immunodeficiency 27A (OMIM:209950); Behçet disease (ORPHA:117, frequent)
- SAT1 (spermidine/spermine N1-acetyltransferase 1): Pediatric systemic lupus erythematosus (ORPHA:93552, very frequent)
- COPA (coat protein complex I subunit alpha): autoimmune interstitial lung disease-arthritis syndrome (OMIM:616414)
- C1QB (complement C1q B chain): C1q Deficiency 2 (OMIM:620321, 1/1)
- CARD10 (caspase recruitment domain family member 10): immunodeficiency 89 and autoimmunity (OMIM:619632, 1/2)
- LBR (lamin B receptor): Reynolds Syndrome (OMIM:613471, 1/1)
- ANKRD55 (ankyrin repeat domain 55): Oligoarticular juvenile idiopathic arthritis (ORPHA:85410, frequent); Rheumatoid factor-negative polyarticular juvenile idiopathic arthritis (ORPHA:85408, frequent)
- NLRP12 (NLR family pyrin domain containing 12): familial cold autoinflammatory syndrome 2 (OMIM:611762, 3/3)
- PTPN22 (protein tyrosine phosphatase non-receptor type 22): Giant cell arteritis (ORPHA:397, frequent); Oligoarticular juvenile idiopathic arthritis (ORPHA:85410, frequent); Rheumatoid factor-negative polyarticular juvenile idiopathic arthritis (ORPHA:85408, frequent); 1 more
- IL23R (interleukin 23 receptor): Behçet disease (ORPHA:117, frequent)
- PSMB8 (proteasome 20S subunit beta 8): proteasome-associated autoinflammatory syndrome 1 (OMIM:256040, 16/22)
- CD247 (CD247 molecule): Oligoarticular juvenile idiopathic arthritis (ORPHA:85410, frequent); Rheumatoid factor-negative polyarticular juvenile idiopathic arthritis (ORPHA:85408, frequent)

Identifier: HP:0003565
Synonyms: Elevated ESR; Elevated sedimentation rate; High erythrocyte sedimentation rate; High ESR; Increased erythrocyte sedimentation rate; Raised erythrocyte sedimentation rate
Parent terms: is a Abnormal erythrocyte sedimentation rate; is a Acute phase response
